Set: 15120960-Table4
Species: Homo sapiens
Database: Harmonizome dataset GeneSigDB Published Gene Signatures
Study: PMID:15120960
Link: http://genesigdb.org/genesigdb/signaturedetail.jsp?signatureId=15120960-Table4
Set type: PubMedID
Association: gene-PubMedID associations by PubMedID of publication reporting gene signature
Measurement: association by data aggregation

Genes (40):
NONO, SLC1A2, LOXL1, IFT46, VWF, GZMM, KCNJ2, SYT2, UBE3C, ATP6V0A2, NR1H2, SNAI2, PPIE, DVL2, SCAMP3, MAK, CD28, ACTB, LRCH4, ACAA2, PITPNB, DMBT1, ICAM2, SDHAF1, SMC4,
PFKM, ACKR4, BACH1, TMEM230, ZEB1, UBC, SAP25, NRP1, SSBP2, YWHAG, NDUFA1, ARF5, KRAS, MCL1, NFKBIA
